# Sirt1 (sirtuin 1)

Organism: Rattus norvegicus
Source: TransmiR v3, literature

Repressed microRNAs (1):
- rno-mir-124-1: PMID 26947066
